HOXA5
Homo sapiens, Harmonizome dataset Pathway Commons Protein-Protein Interactions

homeobox A5. In vertebrates, the genes encoding the class of transcription factors called homeobox genes are found in clusters named A, B, C, and D on four separate chromosomes. Expression of these proteins is spatially and temporally regulated during embryonic development. This gene is part of the A cluster on chromosome 7 and encodes a DNA-binding transcription factor which may regulate gene expression, morphogenesis, and differentiation. Methylation of this gene may result in the loss of its expression and, since the encoded protein upregulates the tumor suppressor p53, this protein may play an important role in tumorigenesis. [provided by RefSeq, Jul 2008] (NCBI Entrez Gene Database, 3202)

Link: http://www.ncbi.nlm.nih.gov/gene/3202
Set type: interacting protein
Association: protein-protein associations from low-throughput or high-throughput protein-protein interaction data
Measurement: association by data aggregation

Genes (14):
- GTF2A1L (general transcription factor IIA subunit 1 like)
- ELAVL1 (ELAV like RNA binding protein 1)
- SOX2 (SRY-box transcription factor 2)
- TWIST1 (twist family bHLH transcription factor 1)
- DDIT3 (DNA damage inducible transcript 3)
- PBX1 (PBX homeobox 1)
- CDX4 (caudal type homeobox 4)
- FOXA2 (forkhead box A2)
- SMAD1 (SMAD family member 1)
- PRMT6 (protein arginine methyltransferase 6)
- UBC (ubiquitin C)
- FOXO1 (forkhead box O1)
- MEIS1 (Meis homeobox 1)
- ZNF408 (zinc finger protein 408)
